# ARID3B (AT-rich interaction domain 3B)

Organism: Homo sapiens
Source: ChEA3 tissue library, brain
Content: genes co-expressed with the factor in samples of this tissue

Co-expressed genes (300):
MDK, SINHCAF, CLDN6, GREB1L, CDH1, PRTG, ISYNA1, LIN28A, KRT8, IGF2BP1, CD24, KRT18, FBN3, SLC2A3, FIGNL2, CDH3, LIN28B, NR6A1, STK26, TRIM71, PRSS8, AP1M2, RHOXF1P1, SPINT1, ESRP1,
CNN2, GRHL2, HAND1, DSP, ANO9, ZFP42, PKP2, IGF2BP3, TPM1, MYL7, EIF2S3, SALL4, CTSV, L1TD1, JUP, CRYBG2, CEMIP2, HNRNPA1, DSG2, EPHA1, LRP2, LRATD2, ARID3A, HMGA2, DSC2,
IGF2BP2, SMARCC1, GATA3, CTB-60B18.23, EEF1A1, COL2A1, WNT6, TEAD3, RHOXF1P2, RP5-1155K23.4, GABRP, ITGB6, ARHGAP28, GDF6, HSPG2, BCAM, TUBB, LAMA1, NONO, FBLN1, CAPN6, PRR15, CYP2S1, HAPLN1, F11R,
SPSB4, VTCN1, GSTP1, HMGA1, ANXA3, BNC1, KANK4, RHOXF1P3, RPL18A, ARID1A, ACTC1, PLEKHG2, SKIDA1, DMKN, AJUBA, IGF2, ADAMTSL4, RPS3, FIGN, SDK2, TGFBR1, TEAD2, ENPEP, G3BP1, SUMO2,
VGLL1, EPCAM, PTK7, HSPD1, TNFRSF19, CCNG1, NECTIN2, EIF4EBP2, MEST, CHRNA1, PLEKHG4B, PABPC1, LSR, MFSD6L, IGFBPL1, VRTN, HNRNPA2B1, RPS11, ERBB2, SACK1B, SMTNL2, LRRN1, HDAC2, MTF2, ILF3,
WDR86, NXN, FOXA3, MFAP2, MCRIP2P1, ERVV-2, KDM1A, KRT19, MPZL1, PPP4R1, FREM2, KDM5B, RPL3, ONECUT2, TMEM97, TLE3, FOXE3, PKDCC, KRT8P45, RPL5, RAB11FIP1, NTRK1, LYPLA1, NPM1, GPC3,
ACTG1, FEZF1, TMEM88, JPT1, RPLP0, SP6, SFRP1, ACVR2B, NIPSNAP1, KRT18P28, AC009541.1, EDDM3A, CYB5AP4, FRAS1, DNMT3B, TRA2A, RBMY2TP, CST9LP1, PARD6B, SRP9, HSP90AB1, SLC25A13, SACK1H, TAS2R41, OTX2,
CLDN7, TNFSF15, BMF, CBX2, PFAS, SLC16A1, DBN1, YAP1, TMSB15A, RBPMS, GPR142, DLL3, RAX, RPS15A, SPMIP9, ARHGEF34P, QPRT, CDC20, HNRNPC, LYPD6B, CECR2, PTBP1, RBMX, PXDN, CBX5,
CPZ, CHD4, NLRP7, IGF1R, SET, CLCN5, XRCC5, KIF26A, KCNV2, IRS4, TINAGL1, PGD, PPP1R17, FUBP1, IGDCC3, CRABP1, CXADR, ZNF462, RPS25, CHD7, TCF3, HNRNPR, PAWR, THRAP3, PAICS,
PTGIS, EPPK1, PRKDC, STXBP2, PODXL, ELOBP4, CGN, LMNB2, SYDE2, CASP3, PPP1R13L, CGB7, RPL21, CDC50B, TPSP2, FST, TRIM28, JARID2, MEGF6, RBMS1, MMP23A, TJP3, OVOL1, RAB25, S1PR2,
RPL15, EFNA5, EIF3E, C6orf132, TES, KDF1, ROR1, ILF2, CDX2, MACROH2A2, ATP5MC2, BRD3, SPINT2, ACLY, GPC2, TRIM24, UTS2R, ZBED2, TCF7L2, RCC2, CCNF, USP44, CTPS1, COL18A1, LAMA5,
KCNK5, RAB19, ARID2, ZNF738, CAVIN4, NREP, NUP210, SLC50A1, UGT3A2, FDFT1, TIA1, TMED4, CD300LD, HEPH, CRIPTO, PDLIM7, HPGD, GLI3, UBE2E3, ZNF207, OR6R1P, SBK2, STRAP, P2RX3, PHOX2B
